# Iloprost

Organism: Homo sapiens
Source: Harmonizome dataset HMDB Metabolites of Enzymes
Set type: metabolite
Association: protein-metabolite associations by manual literature curation
Measurement: association by literature curation

Genes (10):
- PDE4A (phosphodiesterase 4A)
- PDE4B (phosphodiesterase 4B)
- PDE4C (phosphodiesterase 4C)
- PDE4D (phosphodiesterase 4D)
- PLAT (plasminogen activator, tissue type)
- PTGER1 (prostaglandin E receptor 1)
- PTGIR (prostaglandin I2 receptor)
- SLCO2A1 (solute carrier organic anion transporter family member 2A1)
- SLCO2B1 (solute carrier organic anion transporter family member 2B1)
- SLCO3A1 (solute carrier organic anion transporter family member 3A1)

Link: http://www.hmdb.ca/metabolites/HMDB15220
